Set: SW 527
Species: Homo sapiens
Database: Harmonizome dataset Klijn et al., Nat. Biotechnol., 2015 Cell Line Gene Expression Profiles
Description: disease: Pagets disease (Cell Line Ontology, CLO_0009219)
Set type: cell line
Association: gene-cell line associations by differential expression of gene across cell lines
Measurement: gene expression by RNA-seq

High expression (605):
NANOS1, S100A3, FAM169A, PRAG1, IQGAP2, MCTP1, PTRHD1, PAM, GABARAPL1, MYH7B, ANGPT2, PPME1, PALD1, KIZ, PDGFA, NDUFA12, NGFR, SNPH, MSX1, CKMT2, PDE4D, CDKN3, POC1B, CENPO, MALT1,
HARS1, ASPSCR1, STARD4, BMP4, TRAF6, MID1, ARL15, SLC2A3, TSPAN5, SUGCT, CCNB1, PREB, AXIN2, NKD1, RASL10B, PABIR3, NACA4P, PCMTD2, PHF6, HDDC2, BCL2L15, CCDC22, C15orf62, NOTUM, CGREF1,
IVNS1ABP, WRAP53, ARHGEF39, CENPA, AHCY, ZDHHC4, AATF, ACOT9, GLCE, TEAD4, TBC1D19, MOSPD1, CYB5B, XRN2, SNX18, RASSF8, DDX52, CYTH3, ZNF704, SYNRG, C2CD3, PIN4, TMEM45B, GPR155, GNAL,
PABIR2, USP11, KITLG, VIPR1, WDR13, PDP1, FRMD6-AS1, GARRE1, PAX6, ZBTB46, MEIS3, OXR1, ITGA1, TPD52L1, ARL4A, SLC1A5, PABIR1, ACCS, G6PC3, SORBS1, PPFIBP1, ABCD4, PQBP1, NDC80, TEX261,
MRPS6, EIF2B4, FAM171B, TAF6L, CTNNA1, ARG2, PSMB6, GPKOW, TUBB2A, IFITM2, FAM131B, HOXB7, NAA30, ZNF853, CDK5RAP1, OGDH, EXOSC3, KLHL42, AURKB, CCS, PSMA2, DNAAF5, CORIN, DRG2, GRHPR,
KPTN, TGM2, TSPAN9, GPS2, MED21, PTDSS2, SLC2A1, CTNNB1, NKD2, ETV4, SLC2A1-DT, NATD1, CCDC107, SAMD15, KLHL7, STT3B, NUAK1, LSM5, CLTA, SLC7A8, PIMREG, TMEM106B, WIPI2, RNASEH2C, MAP3K8,
JOSD2, TSR2, CNTROB, SDR39U1, NT5C, TIMCC, FRMD6, FGFR1OP2, SPRY4, PTPRJ, CST3, SP2, ALDH7A1, TNNC1, PRPF6, TOMM5, HSPBP1, CASS4, PALM, BCL2L12, NPEPL1, SERPINI1, OTUD5, KHK, CDC25B,
GET4, NRBP1, UXT, AP5S1, MSI2, DLGAP5, FLOT2, UTP14A, SLC48A1, WDR54, RBM3, KIF4A, ITPR2, PSMC3, TPRKB, CWC15, MPP7, XRCC1, RGL1, ARHGAP5-AS1, SAAL1, PVT1, PARK7, CDK11B, CCT7,
NRDE2, AIMP2, KDM7A-DT, SRSF8, TYMSOS, NOSIP, APEX2, INTS13, RAPGEF3, UBE4B, SCAND1, NFE2L3, PEX10, ELAC2, SACK1D, POLR2L, BCL2L1, PKIG, RASL11B, SLIRP, AKAP12, SRBD1, SAE1, RALY, MAF1,
DNAJC18, SELENOH, MIR1204, CCDC34, REEP2, SRA1, AKAP6, PRMT5-AS1, ARAF, EFTUD2, CDC25C, SNX15, TNFRSF1B, NR2F1, ABLIM1, NONO, MAP4K3, CEP112, GNAI1, PRPF19, IL17RD, PDZD11, ADCY3, ETFRF1, DDAH2,
FGF18, SEPTIN4, CTDSPL, IFT52, SLC30A3, DNMBP, NDUFB11, IMMT, SRC, HOXB3, RBM23, MELK, DOCK9, OVCA2, TOB2P1, UBE2E2, PARPBP, SLC25A27, KIF20A, CNPY4, ANXA1, RBM10, NACAD, CENATAC, MRPS17,
FTSJ1, LAS1L, WDR45, AURKAIP1, PLCG1, PRPF31, ATP6AP1L, C2CD5, DNAAF19, WDR81, BRD8, GSS, KIF18A, S100A4, SOCS1, TOGARAM2, ACP2, ZNF428, SRGAP2, PTP4A3, STEEP1, COL9A3, ASXL1, RAB20, MPLKIP,
ETHE1, OBSL1, PITPNA-AS1, AGBL5, CDKN1C, CREB3, CTNNBL1, CDK11A, MAD1L1, LHX4, NECTIN1, UXT-AS1, ACBD7, TAF10, PCIF1, MRGBP, TUBB2B, ZNF385C, MDP1, LOC284023, RASGRP3, MOSPD3, ROMO1, AAR2, ZNF594,
DEPDC1B, SAMD4A, TTC31, POLR2I, SIRAL1, CARNS1, EPOP, PON2, CENPI, SMARCA1, CCNB2, MRPL51, RANGRF, HAP1, UBE2C, GLA, ZNF784, ZNRF3, THOC1, RTRAF, CYB5D2, APIP, TRIB1, CALCOCO1, TUBG2,
PRDM1, IPO4, SRRM5, TRIB2, BACC1, ETV1, RNF38, FLJ32255, LCA5, PRMT5, DBF4B, EFNB1, CLTC, FKBP3, PFAS, TFPT, PARVA, INPP5K, SLC25A35, NFRKB, DPH1, EEF1D, SARS2, DDB1, PCBD2,
CDC42BPA, EID2, METAP2, C16orf95, PTOV1, BAMBI, ACOT7, TSPAN6, SELENOW, CTSC, AAAS, GJC2, NELFCD, DNAJC7, BOP1, CSTPP1, PJA1, HCCS, PPM1H, IFT22, TIMM8B, FBXL6, AK3, DSN1, MIR1915HG,
DDX1, NUDT1, TOP2A, GAD1, RUVBL2, B3GALT6, HPRT1, ARL2-SNX15, METTL17, FAM50A, STAG3L4, TMEM160, SCRN1, AOPEP, HAUS7, CSTF2, TXNDC17, PSMC4, PLEKHG2, PHAX, CAD, KPNA2, DDX27, NAGK, SPAG7,
HMGB3, RERE, ELP5, AHR, ERAL1, CENPV, HDAC6, MIR497HG, ANAPC15, YBX3, STX18, ZNRD2, C5orf24, USP6NL, USP5, TYMS, PHLDB3, FAAP20, CEP68, MYO1F, IRGQ, SCRN2, LANCL2, LINC00674, EPHA4,
UBA1, SAV1, SLC16A6, EPN2, THYN1, ENOSF1, PLP2, UBTD2, MRM2, POP7, GREB1L, USP14, ZFPL1, CRNKL1, MRM3, DUSP6, C17orf100, METTL9, SLC16A1, KBTBD2, DSCC1, DANCR, MIR4749, LOC100129361, NUDT4,
GPS1, IRAG1, RAD51C, LCORL, DMAC2, HNRNPLL, PMP22, FZD2, NORAD, PPP1CA, CBX3, INCENP, TCF7, POLA2, ADAMTS7, MEN1, DBNL, NDUFAF8, COA1, PDCD5, DHX40, NOL10, RNF216P1, FIBP, TAX1BP3,
LOC100652758, TMSB10, METTL27, B9D1, C2orf68, MRPL32, ACAD8, ITFG2, CDK8, KTN1-AS1, RBM4B, RORA, EXOC6, TIMM17B, UBE2S, VEZF1, SAP30L, CKMT2-AS1, CUL4B, CMAS, EPB41L4A, PITPNA, NLE1, BOD1, PSMA7,
NAPG, VMP1, PHLDB1, MALSU1, ACTR5, ZNF837, PUF60, IGFBP4, P2RX5-TAX1BP3, STK38L, ZMYM3, TRMT2B, NUP98, VPS51, ANK2, PALS1, IFTAP, SLC5A6, PHLDB2, TMEM150A, POLR2G, TBCB, PEX11G, PDK2, KBTBD4,
AURKA, SLC7A5, PAAF1, PTMS, MAGED2, LRTOMT, PSMD11, ZSCAN21, HSD17B10, TP53I3, IK, RNF43, IRF3, C11ORF48, CCT4, PPIC, CCNJL, ERCC1, PELO, ANXA6, AMT, PDE2A, PRMT1, MRPS24, KRT10,
ENO1, C11orf58, TLCD3B, CPNE1, H2AX, PPM1G, DNTTIP1, MFAP2, TTYH3, POLA1, MRPL38, ARHGAP5, RPS23, PDE8B, EIF3B, POLR2J4, RBM20, CTNNAL1, IFT172, ADRM1, MPDU1, DEAF1, AIFM2, RNF216, SMPD5,
PRKAR1B, ZNF628, THAP3, CAPNS1, TSG101

Low expression (527):
APOL4, FAM13A, FAM13A-AS1, TMED3, ZBTB11, ZNF654, TIGD2, ZNF550, UBA3, ZNF304, KHDC1, CDC42SE1, LARP4B, ZNF264, EMC2, COBLL1, SNORD103B, CRTC2, CIMAP1B, EID3, ZNF460, DUSP10, CNST, PPP1R15B, ZBTB7B,
INIP, SGCE, TLE1, DDIT4, SPARCL1, KRABD3, ZNF726, OSGIN2, EXOC8, SFT2D2, HHIPL2, RTL8A, RNF144A, CHMP2B, ITGAM, C3orf49, LOC401127, PI4KAP2, SLC10A5, MIR630, SLC4A1, VEGFA, CMPK1, LOC100335030, COXFA4L2,
C3orf38, WDR37, HSPA6, B4GALT3, ATXN7, CCDC181, WDR31, CTSF, SP110, TMF1, ZBTB41, TAPBP, LOC390937, ZHX1, YY1AP1, MIR4258, TRIM34, FRMD3, ALCAM, APOL2, PAK1, C8G, LOC100506325, LOC646214, ZNF800,
SDCCAG8, PTP4A1, POU5F1, ZBTB21, SLMAP, ZNF26, SP140, IRF2, PTPRN, ZNF322, PHC3, HERC3, CPEB2, RHBDL1, C4orf36, FOXD2-AS1, PLCL2, RAB27A, TTLL13, TLR1, MED8, TMEM168, AHI1, SLC13A4, MYNN,
FOXP1, ATP2C1, PKIB, TMPPE, RTL8C, COQ3, CFAP221, CARNMT1, ENKUR, ZBTB37, ZNF426, ARID3C, TICAM1, ANKRD36BP1, DIPK2A, UBE2W, HYCC2, INTS6, SESN2, ENTPD3, WHAMMP1, IDI2, SPACDR, ATF7, CNOT4,
LRIG3, SH3BGRL, GBE1, ASTE1, LPAR6, PDP2, PNRC2, RNF19A, LNPK, TMEM79, MGARP, MIA3, EFR3A, MIR4653, ACBD3, GLDC, SDHAP2, NCK1, FBXO28, ID3, SEC24B, STX12, TMEM144, LURAP1L, MON2,
UPB1, MR1, PEG10, UCN, ZNF548, SMAD4, UHMK1, MDFIC, SLC25A32, TMEM217, RNF19B, RNF138P1, LPGAT1, PDXDC1, MNS1, TERF2IP, ABCC11, USP18, TBC1D22B, ARFGEF1, HLA-DOB, MIR3620, NFE2L2, FOXD2, LOC100506551,
SLC12A5, RAB3GAP2, FPGT-TNNI3K, SLC51A, ARMC8, TRIM6-TRIM34, PER2, SNORD42A, PTPRM, MEF2D, SMG1P2, DNAJC16, TMEM268, PRDM4, LUZP6, MTPN, CDR2, C1orf54, SS18, UAP1, CHD9, LOC100652999, FBXO45, PLS3, TMEM50B,
SP140L, GNB4, CASP4, TAPT1, C1orf21, ADCY10, ARIH1, ARL6IP5, TAF5L, GPHRA, TMEM39A, SNORD24, XRN1, ENTPD7, MAP2, CTBS, ZMYND11, EFNA5, ARMH1, BROX, CLMN, AKR1B1, AARS1, IDI2-AS1, CIART,
LMBRD1, TAOK3, LOC654841, ARF1, CPEB3, TRIM21, BLZF1, FAM186B, SLAIN2, PARP9, ZNF83, TMED5, DAPK1, TYMP, SNX16, GPATCH2, UBA7, PLSCR1, PPP4R2, LOC100288778, GDPD3, MARS2, SNORA72, TOR3A, CNDP2,
H4C5, ZNF91, CCDC149, TUT7, RUBCN, SMG1P5, CCDC102B, FAM20B, FPGT, CDC26, RAB2A, SH2D3C, TTC39B, LOC100506606, SNORD19, EOGT, EDEM3, ZNF321P, KLHL2, IDI1, CSF1R, CAB39, RPP14, KLF7, STX17,
PSMB8-AS1, MIR4263, DEDD, PRRG4, SUCLG2, GTPBP4, ZNF773, LACTB, RNF39, ZBTB43, ACSBG1, ZNF586, MIR4761, MIR9-3HG, ZNF655, GOT1, BRAF, MOB4, HMGN5, GCC1, CDH26, MAP3K5, GRIP1, PROM2, WDR75,
JUNB, TLCD4-RWDD3, SHOX2, ITFG1, FCRLB, CA14, BNIP3, COXFA4L3, NXPH4, SDHAP1, EIF3CL, PSMB9, GALNT3, ZNF681, FAM111A, SNURF, CRTC3, TTLL11, EFCAB14-AS1, POGK, RYBP, DTX3L, CD47, REL, TOMM70,
ZNF75A, DNAJB14, SNRPN, TMEM161B-DT, TAP1, TIMM21, BTN3A1, LRRC70, MT-TA, CDIPTOSP, AHCTF1, MLXIP, PEX11B, TMEM116, PBX1, IL17RA, PPTC7, IL15, ZNF816-ZNF321P, SPON1, ZNF702P, RPSA2, LIMD1, LNX1, MOCOS,
ACAP2, SSBP2, MIR555, UBE2L6, CYRIB, LYST, GOLGA2, ADIPOR1, AURKAP1, RUMY2, SLC50A1, ZNF672, LRIF1, PPP1R3B, SLC35A3, TBK1, MT-TN, TRIM26, HCFC2, TLR9, ZNF585B, NUTM2A-AS1, NAPEPLD, OSMR, GAREM1,
GALNT2, STX6, PATL2, RNF111, BTN3A2, SIAH2, NSUN3, RPS27, NBPF8, CIMAP2, EEIG1, ABCB9, UBQLN1, MIR4315-1, BTN3A3, PPARA, ZNF578, LIMD1-AS1, ZBTB6, LOC644936, RPS10P7, LOC652276, MEIOC, PSMB8, GDAP2,
ARHGEF3, RAB25, GSPT2, PCED1B, CFAP126, TNFAIP3, TBC1D12, LCOR, KLHL26, MOB3B, MT-TV, NMI, PFKFB3, UBQLN4, NR3C2, FTCDNL1, PDK1, ALDH3B2, ZNF467, ZNF267, VCPIP1, KCTD12, FBXO15, AKNA, HLA-F-AS1,
BFSP2, TMEM62, THOC7, DDX59, STAR, TMX3, MTF1, LOC100128164, PRKAB2, USP37, ZNF888, CDC50A, UBR5, LOC100506870, IRF2BP2, KLHL8, TRIM46, MOB3C, RNF149, CYB5A, MBNL3, LOC100294145, SLC23A3, EIF1B-AS1, LOC100506314,
RPE, LETM2, ADAM8, SHOC2, YARS1, TIFA, SNORD75, ZNF14, SLC19A2, GAB1, DDR2, FOXJ3, PRR14L, PTENP1, POP1, SEMA4A, SULT1A3, TMEM225B, DNAJB9, PGRMC2, INPP4B, MITF, ZNF85, SLC44A1, IFNGR2,
ZCCHC8, PIGB, CCDC88B, CCDC66, ATF3, TPCN1, NSD3, H2AC12, MECOM, PDXDC2P, RAB3D, MT-TF, LOC100505549, STARD7-AS1, KCTD18, COMT, FZD5, MRPS21, SUMO1P3, LOC100289561, TMEM64, ABHD17C, BARD1, LOC653712, BICRAL,
SNORA81, TFEB, PDE6G, RAB14, RIPK2, ARHGEF9, MAP3K2, NIPAL3, ARL1, RCHY1, SPAG1, STK17B, SCAPER, RAB11FIP5, PDE5A, STK26, MTUS1, ZNF398, ZNF816, KCTD6, ADAR, NDUFB8, ZNF121, PDPK1, CEBPB,
KMT2C, SPOPL
